Taurine and Hypotaurine Metabolism
Mus musculus, SMPDB, Enrichment Map gene sets

Identifier: SMP0000021
Note: members projected from human orthologs

Genes (5):
Ado, Cdo1, Csad, Gad1, Ggt6
